Myopathic intestinal pseudoobstruction
Homo sapiens, Orphanet rare diseases and associated genes

Identifier: ORPHA:104077
Parent terms: is a Chronic intestinal pseudoobstruction syndrome

Associated genes (1):
- ACTG2 (actin gamma 2, smooth muscle): disease-causing germline mutation(s), PMID:24591628
